Transcription factor: NR3C1 (nuclear receptor subfamily 3 group C member 1)
Species: Homo sapiens
Database: ChEA3 tissue library, brain
Content: genes co-expressed with the factor in samples of this tissue

Co-expressed genes (300):
MAP3K5, GABRB2, SORL1, GLS, KCNMA1, SCN2A, TACC1, ATXN1, KCNA2, DNM3, GABRA1, ITPR1, MYO5A, MBNL2, CADM2, PSD3, SPARCL1, SLC24A2, REPS2, PJA2, TMOD2, ZNF365, KCNQ5, PREPL, PEX5L,
ADAM22, FRMPD4, GPR158, SV2B, HLF, STXBP5, AK5, NALCN, SPTBN1, ARFGEF3, RTN4, STXBP5L, IPCEF1, PRNP, CLIP4, AKAP11, RAPGEF5, NEGR1, ST8SIA3, SLC4A10, NR3C2, GRIA2, KCNH1, NR1D2, CNTN1,
GRIN2A, RGS7BP, SCN1A, NECAB1, PTPRT, ARHGEF12, SMARCA2, PRKACB, IL6ST, EFR3A, FRRS1L, SERINC1, MAPK1, DLGAP1, ARAP2, DOCK9, VSNL1, PDE4DIP, MTURN, PRKCB, OXR1, DNAJC6, EPS15, GPRASP1, PIK3R1,
LMBRD2, DLG2, HIVEP2, ARHGAP20, NCKAP1, KLF9, SECISBP2L, ARHGAP26, GABRG2, TTLL7, DOCK3, RGS4, NRXN1, PDP1, JADE2, CREG2, PTPN11, CHN1, NAPB, GRM5, ATP2B2, PLCB1, LONRF2, ANK2, UHMK1,
IGIP, NAP1L2, C11orf87, CACNB4, MEF2C, RIMS1, KCNC2, CALM1, KCTD16, KRT222, PRUNE2, SORBS1, ATP8A1, SYT1, PDE8B, GABRG1, HCN1, KIF5C, HPCAL4, PPP3R1, ERICH3, GDA, TRHDE, BTBD1, OPCML,
NCEH1, DST, VPS13D, MRTFB, RXFP1, SYNJ2, RASGRF2, OPTN, KCNS2, GAS7, CHIC1, ATP2B1, PRKAR1A, DIRAS2, UNC13C, TNR, MYRIP, LRRK2, RAPGEF4, SYN2, GRIA3, ARHGEF3, SCN8A, SNAP25, GABRA2,
SYNE1, BEND6, PRKCE, MAP1A, SERPINI1, SLC7A14, PPP1R16B, COBL, UNC80, SYT11, VXN, ARHGAP21, FBXW7, DCAF6, EPB41L4B, SGIP1, GABARAPL1, CHL1, CDK14, ACSL6, LANCL1, ZBTB38, CPE, NCOA7, RGS7,
SHC3, KIAA1549L, OGFRL1, NSF, UNC13A, ATP6V1C1, BRINP2, PNMA2, DTNA, ADGRB3, LNX1, RYR2, REEP5, LSAMP, UBR3, CNKSR2, BTBD8, CLASP2, PDE1C, PDZD2, SERINC3, GUCY1A2, MICU3, RNF11, ATP9A,
GABRA4, PPP3CA, PCDH10, ADD3, GPM6A, SPTAN1, ADGRF5, PURA, GUCY1B1, WDFY3, NPTN, DCLK1, CLCN4, ZNF25, CDC50A, PI4KA, TLCD4, RAB6A, CLVS2, CDKL5, DGKG, KCNK1, ARHGEF9, ZDHHC23, INPP4A,
GPD2, CRACDL, PLPPR4, GLUD1, IDS, LRP1B, GRAMD1B, HSPA12A, SPOCK3, PCDHGC5, MBNL1, NTM, VPS13C, PCDH9, RBFOX1, NEBL, ACSL3, TRIM9, MYCBP2, KCNB1, ATRNL1, ATP1A2, NRCAM, PPP2R2C, CLTC,
RORB, SYT16, ATP2B3, ATP2A2, RASGRF1, SLC6A1, NIPAL3, HERC1, CNTNAP4, SLC4A4, LDLRAD4, CAMK2A, ZBTB4, JAKMIP1, ATP6V1A, TRIM2, RORA, OMG, YPEL2, SGTB, AJAP1, GPM6B, KIAA0513, OSBPL1A, PLCL1,
MOAP1, SNAP91, HTR2A, KCNA1, KBTBD11, SAMD12, ARNT2, RETREG1, GPR179, C1QL3, C1orf115, ENDOD1, HTR5A, PRKCA, RAP1GAP2, CPEB3, MFAP3L, NDFIP1, CPEB2, DOCK4, YWHAG, WI2-1896O14.1, TLN2, ARHGAP32, CAMK4
